Organism: Homo sapiens
Source: ChEA3 tissue library, colon
Content: genes co-expressed with the factor in samples of this tissue

Co-expressed genes (300):
TRIM22, DDX60L, FCRL2, CLEC2D, GIT2, DOCK8, SP110, DGKA, NLRC3, TNFAIP8, BTN3A1, VAV1, CAMK4, GPR18, SSH2, RCSD1, DOCK2, ACAP1, CARD8, PSD4, NIBAN3, LAT2, JAK3, ITK, IKZF1,
CERKL, FGD2, GPR171, NAIP, RASAL3, EVL, NCKAP1L, MOB3A, STK10, HCLS1, AKNA, SP100, IKZF3, PARP8, SH3BP2, GAB3, SLAMF6, FCRL1, SEMA4D, LAIR1, ITGAL, MAP4K1, BTK, FCRL3, EVI2B,
HSH2D, NLRP1, CD37, ARHGAP15, KLRK1, BTN3A3, IRAK4, SPN, PDE7A, SLC12A6, ATM, INPP5D, P2RY8, PRKCB, TLR6, SYTL1, PARVG, TESPA1, ARHGDIB, AC011380.8, ARHGEF6, USP4, IPCEF1, FYB1, RUBCN,
RINL, CD40LG, LY86, CD53, PTPRC, CD48, STAT2, SASH3, PSTPIP1, SHFL, WIPF1, FCMR, CASP4, SEPTIN1, HVCN1, TLR10, ZNF671, PLCB2, ARHGAP25, PTK2B, RIPOR2, CD6, ICOS, ARHGEF1, DENND3,
EVI2A, PYHIN1, CD1D, RASGRP2, ARHGAP30, NLRC5, CCR6, ETS1, CXorf65, PRKD2, HLA-DOB, LAPTM5, TRAF3IP3, LAT, TRBC2, MAST3, SEC31B, FCER2, CLEC7A, CDC42SE1, PIK3CD, USP15, RASGRP1, TBC1D10C, FAM78A,
PATL2, IL21R, IFI16, PIK3R5, HACD4, TRBC1, SP140, TMC8, CYBC1, GBP4, RASSF5, LCP1, PHF12, RABGAP1L, MYO1G, APBB1IP, SYNRG, FMNL1, GPSM3, CCNDBP1, SAMD9L, RHOH, TIGIT, LCK, CLEC17A,
MLKL, ST8SIA4, STAP1, EZH1, BTLA, KLHL6, LYN, ARHGAP9, IRF1, GIMAP2, DEF6, TYK2, MX2, BEST1, PRAM1, C16orf54, IGHD, DENND4B, SCIMP, LTB, CD180, ANKRD13D, DAPP1, MRTFA, CBFA2T3,
ARHGAP45, KANSL1, IGSF6, CARD11, WAS, MS4A1, CTC-479C5.12, SNX22, CSK, GIMAP7, PPM1M, CORO1A, CCDC88B, ITGA4, TRAT1, PTPN6, SLC15A2, ITGAX, DMTF1, CD84, LILRB1, CCR7, TRAC, BIN2, SIGLEC10,
MSL3, MEFV, ARHGAP4, GIMAP4, RP11-1094M14.8, CD96, ARMH1, ADCY7, ZNF266, TMEM154, LILRA2, ATG16L2, IL2RB, CYTH4, RAB37, ITGB7, PREX1, GTF2IP20, RIN3, RUNX3, RASGRP4, CD28, ZNF276, CIITA, RASSF2,
NCF1B, UCP2, THEMIS2, GVINP1, TCF7, RAC2, PARP6, ADGRG5, RP11-564A8.8, GBP2, TNFSF14, CRIP3, CD2, TRBV7-9, SLA, THEMIS, MAN1C1, CD72, COL4A4, ABCA7, CD19, LPXN, IL17RA, AGER, SUPT20H,
P2RX5, IFNAR2, LRCH4, FGD3, CCL5, CD22, ALPK1, CD3D, CLK4, CD79B, IL12RB1, POU2F2, EPSTI1, NME8, LPAR6, CLEC2B, ITSN2, TMEM156, TRAV12-1, MKNK1, STAT5A, CD300LB, PACS1, PARP9, TRIM66,
CXCR5, SLC11A1, RHOG, C11orf21, ELMO1, TRBV4-1, CELF2, P2RY13, BLK, SIDT2, KLRB1, CARMIL2, TRAV21, IL16, N4BP2L2, RP11-848G14.5, GTSF1L, NKTR, TRGC1, MYO1F, MICAL1, KLRC4-KLRK1, KCNAB2, LINGO3, PLXNC1

Transcription factor: SP140L (SP140 like nuclear body protein)
